Organism: Homo sapiens
Source: Human Reference Atlas ASCT+B tables
Organ: allen brain
References: Siletti, Kimberly et al. 2022. "Transcriptomic diversity of cell types across the adult human brain." bioRxiv. https://doi.org/10.1101/2022.10.12.511898; https://doi.org/10.1101/2022.10.12.511898

Gene markers (2):
ESR1, STK32B

Cell type: Splat_421, allen brain
Located in: gray matter of forebrain
